microRNA set: Map1lc3b
Species: Mus musculus
Database: miEAA, NPInter mature

microRNAs (12):
mmu-miR-103-3p, mmu-miR-107-3p, mmu-miR-1306-3p, mmu-miR-15a-3p, mmu-miR-15b-3p, mmu-miR-16-1-3p, mmu-miR-1907, mmu-miR-195a-5p, mmu-miR-322-3p, mmu-miR-497a-5p, mmu-miR-511-5p, mmu-miR-759
